Organism: Homo sapiens
Source: miEAA, GO Annotations indirect mature

microRNAs (2):
hsa-miR-192-5p, hsa-miR-215-5p

microRNA set: alpha-1,4-N-acetylgalactosaminyltransferase activity (GO:0035248)
